Eurycotis floridana: curated Gene Ontology annotations
Source: UniProt-GOA
Evidence codes: EXP inferred from experiment

extracellular region (cellular component, GO:0005576)
- P84375 (Periviscerokinin-2.1): located in, EXP PMID:15626499
